Organism: Mus musculus
Source: Mouse Genome Informatics, Mammalian Phenotype annotations of single-gene genotypes

Genes whose perturbation gives this phenotype (2):
- Foxc1 (forkhead box C1): Foxc1<tm1Blh>/Foxc1<+> PMID:12624268
- Tyr (tyrosinase): Tyr<c-2J>/Tyr<c-2J> PMID:12624268

Further genes annotated to more specific terms (20):
Vav2, Cpap, Cyp1b1, Zeb1, Pax6, Lyst, Lgr4, Prss56, Foxc2, Adam17, Stk35, Kera, Pxdn, Sh3pxd2b, Bmp4, Foxf2, Lmx1b, Trpv4, Spns2, Foxe3

Phenotype: abnormal aqueous drainage system morphology
any structural anomaly of the structures associated with drainage of the aqueous humor from the eye, that include the trabecular meshwork, Schlemm's canal, the uveoscleral network, and the aqueous veins
Identifier: MP:0005198
Parent terms: is a abnormal anterior uvea morphology
Child terms with annotated genes: abnormal iridocorneal angle (21)
